# oxidoreductase activity, acting on paired donors, with incorporation or reduction of molecular oxygen, reduced flavin or flavoprotein as one donor, and incorporation of one atom of oxygen (GO:0016712)

Organism: Homo sapiens
Source: miEAA, GO Annotations indirect mature

microRNAs (213):
hsa-miR-148b-5p, hsa-miR-30b-3p, hsa-miR-4683, hsa-miR-7106-5p, hsa-miR-6832-5p, hsa-miR-208a-5p, hsa-miR-620, hsa-miR-4651, hsa-miR-6804-5p, hsa-miR-98-5p, hsa-miR-6800-3p, hsa-miR-19b-3p, hsa-miR-4447, hsa-miR-134-3p, hsa-miR-6768-3p, hsa-miR-665, hsa-miR-197-3p, hsa-miR-6823-5p, hsa-miR-149-3p, hsa-miR-500a-5p, hsa-miR-6720-5p, hsa-miR-155-5p, hsa-miR-367-3p, hsa-miR-7703, hsa-miR-3689a-3p,
hsa-miR-6134, hsa-miR-411-5p, hsa-miR-6785-5p, hsa-miR-7110-5p, hsa-miR-3689b-3p, hsa-miR-1468-3p, hsa-miR-4537, hsa-miR-1302, hsa-miR-6752-5p, hsa-miR-513a-5p, hsa-miR-342-5p, hsa-miR-767-5p, hsa-miR-6830-3p, hsa-miR-6509-3p, hsa-miR-1292-3p, hsa-miR-148a-5p, hsa-miR-3147, hsa-miR-4784, hsa-miR-608, hsa-miR-25-3p, hsa-miR-106a-5p, hsa-miR-765, hsa-miR-3148, hsa-miR-92b-3p, hsa-miR-4252,
hsa-miR-1224-3p, hsa-miR-6516-5p, hsa-miR-3192-5p, hsa-miR-6780b-3p, hsa-let-7f-5p, hsa-miR-874-3p, hsa-miR-498-5p, hsa-miR-6883-5p, hsa-miR-6756-5p, hsa-miR-548g-5p, hsa-miR-6512-3p, hsa-miR-7113-3p, hsa-miR-340-5p, hsa-let-7a-5p, hsa-miR-204-3p, hsa-miR-6812-5p, hsa-miR-103a-3p, hsa-miR-711, hsa-miR-6866-3p, hsa-miR-19a-3p, hsa-miR-8073, hsa-miR-128-3p, hsa-miR-3074-5p, hsa-miR-4314, hsa-miR-6874-3p,
hsa-miR-4306, hsa-miR-6721-5p, hsa-miR-619-5p, hsa-miR-6851-5p, hsa-miR-548x-5p, hsa-miR-627-3p, hsa-miR-1470, hsa-miR-548aw, hsa-miR-508-5p, hsa-miR-1233-5p, hsa-miR-188-5p, hsa-miR-187-5p, hsa-miR-5195-3p, hsa-miR-6779-5p, hsa-miR-3180-5p, hsa-miR-130b-3p, hsa-miR-10b-3p, hsa-miR-4664-5p, hsa-miR-6849-3p, hsa-miR-6778-5p, hsa-miR-6766-5p, hsa-miR-6856-5p, hsa-miR-3689c, hsa-miR-491-5p, hsa-miR-3976,
hsa-let-7b-5p, hsa-miR-4667-3p, hsa-miR-515-5p, hsa-miR-192-3p, hsa-miR-27a-3p, hsa-miR-221-3p, hsa-miR-4707-5p, hsa-miR-4325, hsa-miR-6745, hsa-miR-3689d, hsa-miR-208b-5p, hsa-miR-6737-5p, hsa-miR-548e-5p, hsa-miR-363-3p, hsa-miR-4793-3p, hsa-miR-4472, hsa-miR-7847-3p, hsa-miR-5007-5p, hsa-miR-5186, hsa-miR-3692-3p, hsa-miR-181a-2-3p, hsa-miR-6885-3p, hsa-miR-4781-3p, hsa-miR-548an, hsa-miR-185-5p,
hsa-miR-3662, hsa-miR-6763-3p, hsa-miR-4711-3p, hsa-miR-145-5p, hsa-miR-938, hsa-miR-511-5p, hsa-miR-7154-3p, hsa-miR-196a-3p, hsa-miR-1247-5p, hsa-miR-221-5p, hsa-miR-3157-3p, hsa-miR-3912-5p, hsa-miR-4524b-3p, hsa-miR-1200, hsa-let-7e-5p, hsa-miR-4644, hsa-miR-143-3p, hsa-miR-363-5p, hsa-miR-6867-3p, hsa-miR-1270, hsa-miR-1273h-5p, hsa-miR-3150b-3p, hsa-miR-4298, hsa-miR-6819-5p, hsa-miR-5587-3p,
hsa-miR-4716-5p, hsa-miR-200a-3p, hsa-miR-20a-3p, hsa-miR-27b-3p, hsa-miR-497-3p, hsa-miR-141-3p, hsa-miR-335-5p, hsa-miR-32-5p, hsa-miR-660-3p, hsa-miR-3128, hsa-miR-587, hsa-miR-6747-5p, hsa-miR-488-3p, hsa-miR-1178-3p, hsa-miR-6742-5p, hsa-miR-107, hsa-miR-6749-5p, hsa-miR-377-5p, hsa-miR-6086, hsa-miR-5193, hsa-miR-378a-3p, hsa-miR-6796-5p, hsa-miR-548aj-5p, hsa-miR-488-5p, hsa-miR-766-3p,
hsa-miR-4524a-3p, hsa-miR-4685-3p, hsa-miR-6842-5p, hsa-miR-3124-3p, hsa-miR-4751, hsa-miR-4646-5p, hsa-miR-6780a-5p, hsa-miR-375-3p, hsa-miR-4787-5p, hsa-miR-7152-5p, hsa-miR-29a-3p, hsa-miR-141-5p, hsa-miR-4772-3p, hsa-miR-92a-3p, hsa-miR-501-5p, hsa-miR-455-3p, hsa-miR-4425, hsa-miR-378a-5p, hsa-miR-147a, hsa-miR-6499-3p, hsa-miR-548f-5p, hsa-miR-510-3p, hsa-miR-6506-5p, hsa-miR-4287, hsa-miR-3151-5p,
hsa-miR-4484, hsa-miR-4728-5p, hsa-miR-5088-3p, hsa-miR-124-3p, hsa-miR-3679-3p, hsa-miR-6880-5p, hsa-miR-6760-3p, hsa-miR-6799-5p, hsa-miR-200c-5p, hsa-miR-6886-3p, hsa-miR-6758-5p, hsa-miR-26b-5p, hsa-miR-132-3p
